GO term: lysophosphatidic acid acyltransferase activity
Species: Danio rerio
Database: Gene Ontology annotations
Description: Catalysis of the transfer of acyl groups from an acyl-CoA to lysophosphatidic acid to form phosphatidic acid.
Identifier: GO:0042171
Synonyms: LPAAT activity
Parent terms: is a lysophospholipid acyltransferase activity
Child terms with annotated genes: 1-acylglycerol-3-phosphate O-acyltransferase activity (11)
Aspect: molecular function
Evidence codes: IBA biological aspect of ancestor

Genes annotated directly: enables, IBA (6):
lpcat1 abhd8a lpcat2 lpcat4 abhd5b abhd4

Further genes annotated to more specific terms (7):
agpat4, agpat9l, agpat5, lclat1, abhd5a, gpat3, agpat3
